microRNA set: Bdnf
Species: Rattus norvegicus
Database: miEAA, miRTarBase mature

microRNAs (6):
- rno-let-7d-5p
- rno-miR-376b-5p
- rno-miR-206-3p
- rno-miR-124-3p
- rno-miR-134-5p
- rno-miR-10b-5p
